X-linked thrombocytopenia with beta-thalassemia
Danio rerio, Alliance of Genome Resources disease annotations

A hematopoietic system disease characterized by variable thrombocytopenia, hemolytic anemia, splenomegaly, and abnormalities in hemoglobin chain synthesis resulting in imbalance between the alpha and beta chains that has material basis in homozygous or hemizygous missense mutation in the DNA binding domain of the GATA1 gene on chromosome Xp11.23.

Identifier: DOID:0111767
Synonyms: beta-thalassemia-X-linked thrombocytopenia syndrome; thrombocytopenia, platelet dysfunction, hemolysis, and imbalanced globin synthesis; XLTT
Parent terms: is a X-linked recessive disease; is a beta thalassemia; is a thrombocytopenia; is a Hemolysis
Evidence codes: IEA electronic annotation

Associated genes (2):
- gata1a (GATA binding protein 1a): implicated via orthology, IEA based on GATA1 (Hsa)
- gata1b (GATA binding protein 1b): implicated via orthology, IEA based on GATA1 (Hsa)
